Disease: hemoglobin C disease
Species: Homo sapiens
Database: GenCC gene-disease validity submissions
Identifier: MONDO:0016242

Genes (1):
- HBB (hemoglobin subunit beta): supportive (autosomal recessive, Orphanet) PMID:21886666
